Organism: Homo sapiens
Source: miEAA, GO Annotations mature

microRNAs (4):
hsa-miR-130b-3p, hsa-miR-135a-5p, hsa-miR-221-3p, hsa-miR-223-3p

microRNA set: inflammatory response (GO:0006954)
